Organism: Homo sapiens
Source: miEAA, GO Annotations indirect mature

microRNAs (210):
hsa-let-7a-5p, hsa-let-7b-5p, hsa-let-7c-5p, hsa-let-7d-5p, hsa-let-7e-5p, hsa-let-7f-5p, hsa-let-7g-5p, hsa-let-7i-5p, hsa-miR-100-5p, hsa-miR-105-5p, hsa-miR-106a-5p, hsa-miR-106b-5p, hsa-miR-10b-5p, hsa-miR-1178-3p, hsa-miR-1193, hsa-miR-1236-3p, hsa-miR-1237-3p, hsa-miR-1248, hsa-miR-1252-3p, hsa-miR-1256, hsa-miR-125a-5p, hsa-miR-125b-5p, hsa-miR-126-3p, hsa-miR-127-5p, hsa-miR-1277-5p,
hsa-miR-128-3p, hsa-miR-1286, hsa-miR-130a-3p, hsa-miR-130b-3p, hsa-miR-133b, hsa-miR-138-5p, hsa-miR-142-3p, hsa-miR-143-3p, hsa-miR-143-5p, hsa-miR-1468-3p, hsa-miR-148a-3p, hsa-miR-148b-3p, hsa-miR-149-3p, hsa-miR-152-3p, hsa-miR-155-3p, hsa-miR-155-5p, hsa-miR-17-5p, hsa-miR-184, hsa-miR-185-3p, hsa-miR-185-5p, hsa-miR-188-5p, hsa-miR-190a-3p, hsa-miR-192-3p, hsa-miR-192-5p, hsa-miR-193b-3p,
hsa-miR-196b-5p, hsa-miR-199a-3p, hsa-miR-19a-3p, hsa-miR-19b-3p, hsa-miR-202-3p, hsa-miR-206, hsa-miR-208a-5p, hsa-miR-208b-5p, hsa-miR-20a-5p, hsa-miR-20b-5p, hsa-miR-216a-3p, hsa-miR-22-3p, hsa-miR-223-3p, hsa-miR-2392, hsa-miR-25-3p, hsa-miR-2681-5p, hsa-miR-26b-5p, hsa-miR-27a-3p, hsa-miR-27a-5p, hsa-miR-27b-3p, hsa-miR-301a-3p, hsa-miR-301b-3p, hsa-miR-302a-3p, hsa-miR-302b-3p, hsa-miR-302c-3p,
hsa-miR-302c-5p, hsa-miR-302d-3p, hsa-miR-30a-5p, hsa-miR-30b-5p, hsa-miR-30c-5p, hsa-miR-30d-5p, hsa-miR-30e-5p, hsa-miR-3124-3p, hsa-miR-3125, hsa-miR-3128, hsa-miR-3140-3p, hsa-miR-3169, hsa-miR-3191-5p, hsa-miR-32-5p, hsa-miR-323a-3p, hsa-miR-326, hsa-miR-329-3p, hsa-miR-329-5p, hsa-miR-330-5p, hsa-miR-340-5p, hsa-miR-34a-5p, hsa-miR-3529-5p, hsa-miR-362-3p, hsa-miR-363-3p, hsa-miR-3646,
hsa-miR-365a-3p, hsa-miR-365b-3p, hsa-miR-3665, hsa-miR-3666, hsa-miR-3667-3p, hsa-miR-367-3p, hsa-miR-3681-3p, hsa-miR-3685, hsa-miR-374b-5p, hsa-miR-378a-3p, hsa-miR-378b, hsa-miR-378c, hsa-miR-378d, hsa-miR-378e, hsa-miR-378f, hsa-miR-378h, hsa-miR-378i, hsa-miR-379-5p, hsa-miR-382-3p, hsa-miR-384, hsa-miR-3916, hsa-miR-3928-5p, hsa-miR-3944-5p, hsa-miR-409-3p, hsa-miR-422a,
hsa-miR-4268, hsa-miR-4295, hsa-miR-4448, hsa-miR-4451, hsa-miR-4458, hsa-miR-4500, hsa-miR-451a, hsa-miR-4528, hsa-miR-454-3p, hsa-miR-4638-3p, hsa-miR-4650-3p, hsa-miR-4678, hsa-miR-4689, hsa-miR-4697-3p, hsa-miR-4720-5p, hsa-miR-4722-5p, hsa-miR-4724-3p, hsa-miR-4735-5p, hsa-miR-4740-5p, hsa-miR-4742-3p, hsa-miR-4757-3p, hsa-miR-4775, hsa-miR-4795-3p, hsa-miR-4799-3p, hsa-miR-494-3p,
hsa-miR-495-3p, hsa-miR-496, hsa-miR-5011-5p, hsa-miR-518c-5p, hsa-miR-519a-3p, hsa-miR-519b-3p, hsa-miR-519c-3p, hsa-miR-519d-3p, hsa-miR-520g-3p, hsa-miR-520h, hsa-miR-526b-3p, hsa-miR-542-3p, hsa-miR-548aj-5p, hsa-miR-548at-5p, hsa-miR-548aw, hsa-miR-548c-3p, hsa-miR-548e-5p, hsa-miR-548f-5p, hsa-miR-548g-5p, hsa-miR-548p, hsa-miR-548x-5p, hsa-miR-552-5p, hsa-miR-5571-3p, hsa-miR-5588-5p, hsa-miR-561-3p,
hsa-miR-5681b, hsa-miR-5683, hsa-miR-5688, hsa-miR-586, hsa-miR-590-3p, hsa-miR-622, hsa-miR-625-3p, hsa-miR-637, hsa-miR-6503-3p, hsa-miR-654-3p, hsa-miR-657, hsa-miR-6764-3p, hsa-miR-6772-3p, hsa-miR-6806-3p, hsa-miR-6817-3p, hsa-miR-6824-3p, hsa-miR-6859-5p, hsa-miR-6866-3p, hsa-miR-6868-3p, hsa-miR-6868-5p, hsa-miR-6873-3p, hsa-miR-6885-3p, hsa-miR-7-1-3p, hsa-miR-7-2-3p, hsa-miR-708-5p,
hsa-miR-7110-3p, hsa-miR-7843-3p, hsa-miR-7975, hsa-miR-873-5p, hsa-miR-877-5p, hsa-miR-92a-3p, hsa-miR-92b-3p, hsa-miR-93-5p, hsa-miR-98-5p, hsa-miR-99a-5p

microRNA set: negative regulation of lymphocyte migration (GO:2000402)
